Organism: Xenopus tropicalis
Source: Alliance of Genome Resources disease annotations
Evidence codes: IEA electronic annotation

Associated genes (1):
- mipep (mitochondrial intermediate peptidase): implicated via orthology, IEA based on MIPEP (Hsa)

Disease: combined oxidative phosphorylation deficiency 31
A combined oxidative phosphorylation deficiency characterized by global developmental delay, severe hypotonia, and left ventricular non-compaction that has material basis in homozygous or compound heterozygous mutation in the MIPEP gene on chromosome 13q12.12.
Identifier: DOID:0111488
Synonyms: COXPD31; lethal left ventricular non-compaction-seizures-hypotonia-cataract-developmental delay syndrome; MIPEP-related condition
Parent terms: is a autosomal recessive disease; is a combined oxidative phosphorylation deficiency
